Organism: Homo sapiens
Source: Harmonizome dataset GTEx Tissue-Specific Aging Signatures
Set type: tissue sample
Association: gene-tissue sample associations by differential expression of gene across tissue samples
Measurement: gene expression by RNA-seq

Increased expression (115):
- GTF2H2 (general transcription factor IIH subunit 2)
- WDR11-DT (WDR11 divergent transcript)
- SMN2 (survival of motor neuron 2, centromeric)
- ZNF603P (zinc finger protein 603, pseudogene)
- ZNF442 (zinc finger protein 442)
- ZNF138 (zinc finger protein 138)
- NOC2LP1 (NOC2 like nucleolar associated transcriptional repressor pseudogene 1)
- ZNF433 (zinc finger protein 433)
- RAET1G (retinoic acid early transcript 1G)
- ORC3 (origin recognition complex subunit 3)
- LITATS1 (lncRNA induced by TGF-beta and antagonizes TGF-beta signaling 1)
- XRRA1 (X-ray radiation resistance associated 1)
- TTC27 (tetratricopeptide repeat domain 27)
- SLC5A4 (solute carrier family 5 member 4)
- NLRC3 (NLR family CARD domain containing 3)
- AP1G2-AS1 (AP1G2 antisense RNA 1)
- SAMD13 (sterile alpha motif domain containing 13)
- WNT3 (Wnt family member 3)
- TIPIN (TIMELESS interacting protein)
- TRGC2 (T cell receptor gamma constant 2)
- UFSP2 (UFM1 specific peptidase 2)
- TXNIP (thioredoxin interacting protein)
- METAP1D (methionyl aminopeptidase type 1D, mitochondrial)
- CCZ1B (CCZ1B vacuolar protein trafficking and biogenesis associated)
- COX15 (cytochrome c oxidase assembly factor COX15)
- WASH6P (WASP family homolog 6, pseudogene)
- RWDD3 (RWD domain containing 3)
- FAM218A (family with sequence similarity 218 member A)
- BRAP (BRCA1 associated protein)
- LINC00515 (long independently transcribed non-coding RNA 515)
- KYAT3 (kynurenine aminotransferase 3)
- ZNF627 (zinc finger protein 627)
- NBR2 (neighbor of BRCA1 lncRNA 2)
- ZNF214 (zinc finger protein 214)
- MAP10 (microtubule associated protein 10)
- PIBF1 (progesterone immunomodulatory binding factor 1)
- THUMPD3 (THUMP domain 3 tRNA guanosine methyltransferase)
- PLCD4 (phospholipase C delta 4)
- LINC02560 (long independently transcribed non-coding RNA 2560)
- RPP30 (ribonuclease P/MRP subunit p30)
- INTS14 (integrator complex subunit 14)
- ZNF85 (zinc finger protein 85)
- PRADX (PRC2 and DDX5 associated lncRNA)
- SRBD1 (S1 RNA binding domain 1)
- PRKAG1 (protein kinase AMP-activated non-catalytic subunit gamma 1)
- ZBTB3 (zinc finger and BTB domain containing 3)
- SCFD1 (sec1 family domain containing 1)
- ZNF766 (zinc finger protein 766)
- GSTM3 (glutathione S-transferase mu 3)
- RPA2 (replication protein A2)
- LOC105376805 (uncharacterized LOC105376805)
- LINC01535 (long independently transcribed non-coding RNA 1535)
- THADA (THADA armadillo repeat containing)
- SLC16A6 (solute carrier family 16 member 6)
- ZNF676 (zinc finger protein 676)
- ZNF564 (zinc finger protein 564)
- MAP3K4-AS1 (MAP3K4 antisense RNA 1)
- USP51 (ubiquitin specific peptidase 51)
- ZC3HC1 (zinc finger C3HC-type containing 1)
- CPSF3 (cleavage and polyadenylation specific factor 3)
- ADPRM (ADP-ribose/CDP-alcohol diphosphatase, manganese dependent)
- TYW3 (tRNA-yW synthesizing protein 3 homolog)
- SPDYE12 (speedy/RINGO cell cycle regulator family member E12)
- ZNF311 (zinc finger protein 311)
- TRIM24 (tripartite motif containing 24)
- TATDN3 (TatD DNase domain containing 3)
- GATD3 (glutamine amidotransferase class 1 domain containing 3)
- FAM120B (family with sequence similarity 120 member B)
- YAE1 (YAE1 maturation factor of ABCE1)
- IFIT1 (interferon induced protein with tetratricopeptide repeats 1)
- ELAC1 (elaC ribonuclease Z 1)
- FAF1 (Fas associated factor 1)
- IFI6 (interferon alpha inducible protein 6)
- OASL (2'-5'-oligoadenylate synthetase like)
- CREBRF (CREB3 regulatory factor)
- SLC39A9 (solute carrier family 39 member 9)
- ELAC2 (elaC ribonuclease Z 2)
- SPATA41 (spermatogenesis associated 41)
- RMDN2 (regulator of microtubule dynamics 2)
- ZNF443 (zinc finger protein 443)
- PRORP (protein only RNase P catalytic subunit)
- RPS3P5 (ribosomal protein S3 pseudogene 5)
- SLC19A3 (solute carrier family 19 member 3)
- DHX57 (DExH-box helicase 57)
- SAR1A (secretion associated Ras related GTPase 1A)
- LOC100288637 (OTU deubiquitinase 7A pseudogene)
- ZNF718 (zinc finger protein 718)
- RBM33-DT (RBM33 divergent transcript)
- FAM114A2 (family with sequence similarity 114 member A2)
- ADAMTSL4-AS2 (ADAMTSL4 antisense RNA 2)
- ANKRD13C-DT (ANKRD13C divergent transcript)
- MRPS27 (mitochondrial ribosomal protein S27)
- ZNF763 (zinc finger protein 763)
- ZNF391 (zinc finger protein 391)
- SGO2 (shugoshin 2)
- TRMT5 (tRNA methyltransferase 5)
- HERPUD2 (HERPUD family member 2)
- IL17RB (interleukin 17 receptor B)
- NPIPB2 (nuclear pore complex interacting protein family member B2)
- LOC100421173 (thyroid hormone receptor interactor 11 pseudogene)
- IFT70A (intraflagellar transport 70A)
- TTLL13 (tubulin tyrosine ligase like 13)
- POU2F1-DT (POU2F1 divergent transcript)
- ZFP2 (ZFP2 zinc finger protein)
- THNSL2 (threonine synthase like 2)
- TUBGCP5 (tubulin gamma complex component 5)
- ZNF717 (zinc finger protein 717)
- ZNF658 (zinc finger protein 658)
- CDC16 (cell division cycle 16)
- FBXL5 (F-box and leucine rich repeat protein 5)
- PPP2R3C (protein phosphatase 2 regulatory subunit B''gamma)
- LINC00205 (long independently transcribed non-coding RNA 205)
- CTH (cystathionine gamma-lyase)
- ZSCAN31 (zinc finger and SCAN domain containing 31)
- LINC00339 (long independently transcribed non-coding RNA 339)

Decreased expression (72):
ZNG1DP, LOC100996437, DOK3, SLC25A19, ARHGAP45, LOC107984948, H2BC5, FHOD1, PCBP1, IRF8, FOS, ITGAM, CD300A, EEF1DP4, RHOXF1, HLA-DRB5, EGR1, ZNF366, CKS2, SMAD6, ITGAX, H2BC8, ATG101, LIPT2-AS1, ANKRD37,
H2BC20P, ACOT2, LAT2, PCDHB8, RCC1, SLC6A6, RASAL3, ANO7, FGD2, MTDHP1, MED26, HCK, ARHGAP9, CYTH4, GBGT1, JUNB, DOCK8, PPARG, HIC1, DHFR, CCL4L2, WDFY4, VENTX, WASHC1, CACFD1,
CELSR1, ZNF606-AS1, PIK3R6, MYO1G, GRB2, NKIRAS2, ICOSLG, HSPA1A, RPS8P8, PTGS1, COL4A1, FBXL14, KRT14, MYADM, FOSB, RGS19, ADAMTS7P4, POFUT4, KCNK6, MICB, PARVG, MAP7D1

Set: GTEx Brain 20-29 vs 30-39
aging signature described by "GTEx [Tissue] [Background Age] vs [Sample Age]" (Genotype Tissue Expression)
